SCRG1 (Homo sapiens): relations recorded in curated interaction databases

SCRG1 interacts with CATSPER1 (IntAct/BioGRID) [PMID 25416956]; FAM209A (IntAct/BioGRID) [PMID 32296183]; MANBAL (IntAct/BioGRID) [PMID 32296183]; TMEM14B (IntAct/BioGRID) [PMID 32296183].